Compound: DMH4
Species: Homo sapiens
Database: Probes & Drugs

Targets (11):
- ACVR1 (activin A receptor type 1): biochemical pActivity 5.59
- PRKAG3 (protein kinase AMP-activated non-catalytic subunit gamma 3): biochemical pActivity 5.75
- PRKAB1 (protein kinase AMP-activated non-catalytic subunit beta 1): biochemical pActivity 5.54
- PRKAB2 (protein kinase AMP-activated non-catalytic subunit beta 2): biochemical pActivity 5.75
- FLT1 (fms related receptor tyrosine kinase 1): cellular pActivity 7.5
- PRKAA2 (protein kinase AMP-activated catalytic subunit alpha 2): biochemical pActivity 5.75
- KDR (kinase insert domain receptor): biochemical pActivity 7.34; cellular pActivity 7.78
- PRKAG2 (protein kinase AMP-activated non-catalytic subunit gamma 2): biochemical pActivity 5.75
- PRKAA1 (protein kinase AMP-activated catalytic subunit alpha 1): biochemical pActivity 5.75
- FLT4 (fms related receptor tyrosine kinase 4): cellular pActivity 7.5
- PRKAG1 (protein kinase AMP-activated non-catalytic subunit gamma 1): biochemical pActivity 5.75
